Organism: Drosophila melanogaster
Source: Gene Ontology annotations
Aspect: biological process
Evidence codes: IBA biological aspect of ancestor

Genes annotated directly (2):
- Svip (small VCP interacting protein): involved in, IBA
- Usp14 (Ubiquitin specific protease 14): involved in, IBA

GO term: negative regulation of ERAD pathway
Any process that stops, prevents or reduces the frequency, rate or extent of ERAD pathway.
Identifier: GO:1904293
Synonyms: down regulation of endoplasmic reticulum-associated degradation; down regulation of ERAD pathway; down-regulation of endoplasmic reticulum-associated degradation; down-regulation of ERAD pathway; downregulation of endoplasmic reticulum-associated degradation; downregulation of ERAD pathway
Parent terms: is a negative regulation of proteasomal protein catabolic process; is a negative regulation of response to endoplasmic reticulum stress; is a regulation of ERAD pathway
Regulates: negatively regulates ERAD pathway
